Organism: Homo sapiens
Source: Enrichr library Jensen DISEASES
Set type: genes associated with a disease
Resource: http://diseases.jensenlab.org/

Genes (13):
- ALB (albumin)
- BLVRA (biliverdin reductase A)
- BPNT1 (3'(2'), 5'-bisphosphate nucleotidase 1)
- HMOX1 (heme oxygenase 1)
- HMOX2 (heme oxygenase 2)
- NPC1 (NPC intracellular cholesterol transporter 1)
- NR1I3 (nuclear receptor subfamily 1 group I member 3)
- OXT (oxytocin/neurophysin I prepropeptide)
- PKM (pyruvate kinase M1/2)
- SLC35A2 (solute carrier family 35 member A2)
- SLCO1B1 (solute carrier organic anion transporter family member 1B1)
- UGT1A1 (UDP glucuronosyltransferase family 1 member A1)
- UGT1A6 (UDP glucuronosyltransferase family 1 member A6)

Gene set: Neonatal jaundice
